Organism: Mus musculus
Source: miEAA, GO Annotations indirect mature

microRNAs (3):
- mmu-miR-24-3p
- mmu-miR-296-3p
- mmu-miR-409-3p

microRNA set: maturation of LSU-rRNA (GO:0000470)
